Organism: Homo sapiens
Source: Enrichr library Rummagene signatures
Set type: gene sets mined from supplementary tables of open-access papers
Resource: https://rummagene.com/

Labelled up (198):
ACBD3, ACSL4, ADAMTS1, AKAP12, AKIRIN1, AMIGO2, ANKRD13A, ARPP19, ASAP1, ATAD1, ATF3, ATL2, ATP13A3, ATP2A2, B4GALT5, BHLHE40, BIRC2, BIRC3, CBFB, CCDC82, CCL20, CCN1, CDC42SE1, CEBPB, CITED2,
CKAP2, CLDN1, CLDN12, CLDND1, CLIC4, CLINT1, COPB1, COQ10B, CSF2, CSGALNACT2, CUL3, CXCL1, CXCL2, CXCL3, CXCL5, CXCL6, CYP1B1, DDX21, DDX3X, DEGS1, DHX15, DYNC1LI2, E2F7, EIF2AK2, EIF3A,
ELF1, ELK3, EPC1, EREG, ETS1, ETS2, F3, FAR1, FBXO28, FCF1, FGF2, FGF5, FGFRL1, FMNL2, FOSL2, FUBP1, G0S2, GLS, GOLPH3, GRAMD2B, GREM1, HBEGF, HIF1A, HSPA13, ICAM1,
IER3, IFIT1, IFIT1B, IFIT2, IFIT3, IFNGR2, IL11, IL6, IL6ST, INHBA, INSIG1, IPO7, IRAK2, JMJD6, JUNB, KLF6, LAMC2, LATS2, LIF, LIMS1, MALT1, MAPK6, MED21, MNDA, MYBL1,
NAB1, NAMPT, NCKAP1, NEK7, NFE2L2, NFIL3, NFKB1, NFKBIA, NFKBIZ, NPTN, NT5C2, NUAK2, NUB1, NUDCD1, OGFRL1, OSMR, PANX1, PAQR3, PARP14, PATL1, PDCD10, PDP1, PDXDC1, PDXDC2P, PIP5K1A,
PITPNB, PMAIP1, POLR2B, PPP1R15A, PPP3R1, PRRC2C, PTPN1, PTPN12, PTX3, PYHIN1, RAB5A, RAB9A, RAI14, RASSF8, RELB, RO60, RPS6KA3, RSRP1, RUNX1, SEC24D, SEMA3C, SERINC1, SLC35F5, SLC38A1, SLC38A2,
SLC39A14, SLC4A7, SLC71A1, SMNDC1, SMURF2, SNX9, SOAT1, SOD2, SPRY2, SPTBN1, STAG2, STOM, TAF13, TANK, TBC1D12, TFB2M, TFRC, TIPARP, TMED7, TMED7-TICAM2, TMEM165, TMEM39A, TNFAIP3, TNFRSF10A, TNFRSF10B,
TNFRSF10C, TNFRSF10D, TNIP1, TP53BP2, TRIM8, TRIO, TSC22D2, TXNRD1, UBTD2, UGDH, USP12, VEGFA, VEGFC, VPS35, WAC, WASL, XBP1, YAP1, YY1, ZC3HAV1, ZIC1, ZNF207, ZNF281

Gene list: PMC4102598-ppat.1004274.s014.xlsx-Up- Or Down-regulated Gene IDs-Unnamed 3
Study: PMC4102598
